Structure: larval Eh neurosecretory neuron
Species: Drosophila melanogaster
Database: Alliance of Genome Resources curated wild-type expression
Description: Larval neuron that expresses eclosion hormone (Eh). There is one of these in each hemisphere, with its soma in the tritocerebrum (Horodyski et al., 1993; Siegmund and Korge, 2001). Branches extend anteriorly and posteriorly, spanning the entire length of the central nervous system (Horodyski et al., 1993; Siegmund and Korge, 2001). It synapses onto other ring gland projection neurons and neurons in the ventral nerve cord that may be involved in ecdysis motor programs (Huckesfeld et al., 2021). Another branch extends posteriorly, then anteriorly, and follows the nervus corporis cardiaci to the ring gland, where it has peptide release sites in the corpus cardiacum and the aorta (Siegmund and Korge, 2001; Huckesfeld et al., 2021). It releases Eh around the time of ecdysis (Horodyski et al., 1993).
Identifier: FBbt:00006028
Synonyms: larval eclosion hormone neurosecretory neuron; larval Eh neuron; larval l-NSC EH; VA2; ventromedial cell; ventromedial neuron
Parent terms: is a embryonic/larval corpus cardiacum innervating neuron; is a eclosion hormone neuron; is a larval descending neuron to VNC; is a larval efferent neuron; is a larval ring gland projection neuron; is a neurosecretory cell of larval brain

Genes expressed here (6):
- bero (belly roll): (third instar larval stage, in situ reporter) PMID:37309249
- CCAP (Crustacean cardioactive peptide): (pharate adult stage P15, in situ reporter) PMID:29427506; (pharate adult stage P14, in situ reporter) PMID:29427506
- CenB1A (Centaurin beta 1A): (larval stage, in situ reporter) PMID:11223816
- ctrip (circadian trip): (larval stage, in situ reporter) PMID:21552260
- Eh (Eclosion hormone): (larval stage, in situ reporter) PMID:32408174; (larval stage, in situ reporter) PMID:19581445; 2 more
- Pdf (Pigment-dispersing factor): (pharate adult stage P14, in situ reporter) PMID:29427506; (pharate adult stage P15, in situ reporter) PMID:29427506
